# PMC2771724__F4

Organism: Homo sapiens
Source: Harmonizome dataset PFOCR Pathway Figure Associations 2023
Set type: pathway

Synaptic Long-Term Potentiation: Genes differentially expressed in the NAC of LE vs (Pathway Figure Optical Character Recognition, )

Genes (8):
GRM5, GRIN2B, PRKAG2, PPP3CA, CAMK2B, MAPK1, GRIA1, PPP1R3C

Study: PMC2771724
Link: https://pfocr.wikipathways.org/figures/PMC2771724__F4.html
